STYK1 (STY kinase 1)
Homo sapiens, KEA3, GTEx.coexp library

Content: genes co-expressed with the kinase across GTEx samples

Co-expressed genes (300):
NEDD4L, PLEKHG6, SH3BGRL2, LINC01133, KRT8, CLRN3, ETHE1, LIPH, CRB3, ELF3, SIRT7, STAP2, CAPN9, SHROOM3, OMP, CYP2S1, TTLL12, CA2, TOX3, SLC25A5, NANS, TJP3, STX19, FAM3D, FAM135A,
MST1R, GALNT12, LGALS9C, ANKS4B, BCL2L15, HSD11B2, TPD52, CA7, NXPE4, INAVA, EPS8L2, TRIM31, HNF4G, ERBB3, CDH17, OR7E14P, GSS, RASSF6, UGT1A10, CDH1, CEACAM5, LGALS4, CDX1, GPX2, NXPE1,
UGT2B17, CDC42EP5, NAAA, FUT6, MYO5B, GMDS, RHPN2, YWHAZ, OVOL2, AP1M2, MAL2, TSPAN8, CDKN2B, VAMP8, SLC44A4, ST6GALNAC1, EPS8L3, ATP10B, CES2, B3GALT5, MISP, TMEM171, TDP2, USH1C, URAD,
SMPD3, DSG2, MROH3P, CLDN4, RASSF7, LLGL2, KRT19, BTNL3, SCNN1G, SLC26A2, COXFA4L3, PPP1R14D, MARVELD3, LSR, HTR3E, MIR3131, KRTCAP3, CD2AP, ESRP2, CDX2, TXNDC17, DENND1B, SH2D3A, SLC35A3, TRIM31-AS1,
NHSL3, B3GNT3, CLDN3, SACK1E, GSR, VIL1, AKR1B10, TMC4, GSKIP, TMIGD1, PRSS8, CORO2A, LINC01559, MUC20, TMC5, SLC37A1, EHF, DQX1, PLAAT2, SATB2-AS1, FOXH1, BIK, ACSL5, DSC2, TTC22,
ANKRD40CL, LAMB3, GIPC1, AGR2, CLCA4, RELCH, MYO7B, AMN, CDKN2B-AS1, C1orf210, MGAT4B, CEACAM1, GAU1, VILL, CTNND1, C1orf116, HHLA2, RNF43, CAPN5, MYO1A, FUT3, HEPACAM2, OCIAD2, ABHD3, LRATD1,
CHP1, GALNT3, SLC9A1, RAB27B, SDCBP2, USP43, EPHA10, CBLC, MALL, ATP8B1, ARHGEF16, CAPN1, CDCP1, CLCA1, PTK6, SOWAHB, LINC02313, GALNT4, PRR15L, CBR3-AS1, CDS1, EPCAM, FXYD3, SLC51B, PLS1,
ZDHHC13, PLA2G10, CLDN7, TMEM184A, KRT20, DOLPP1, TMPRSS2, FOXA1, LINC02000, LGALS9B, LRRC19, NOX1, AGR3, SLC44A3, GPR35, PLCB3, REP15, GGT6, LPAR5, PYY, CANT1, ARHGAP32, ENTPD8, PRXL2B, SMIM22,
PRELID3B, TMPRSS4, ZG16, UGT2A3, SPINT1, LPCAT4, B4GALNT2, SCNN1A, RBM47, ABHD17C, TMEM54, DGKQ, OSBPL7, RAB25, ERN2, MUC4, GPA33, SLC9A2, TBX10, BAIAP2L1, GUCY2C, GCNT3, PCDH1, SMAGP, PTPRH,
GUCA2A, AOC1, BEST4, GALE, LRRC31, MUC13, ISX, NXPE2, CKMT1A, FUT2, SCAMP2, SLC9A3, C9orf152, PIGR, RAB6D, RXFP4, F2RL1, SERINC2, GPR15LG, CDHR5, LRRC75A, C19orf33, SMIM31, MUC12, ST14,
LINC00974, TMEM238L, TNFRSF11A, ATOH1, NHERF1, GALNT7, WNK4, MIR429, TUBAL3, TXN, IHH, BAIAP2L2, MAPK13, KDF1, PHGR1, PRR15, TMEM45B, SATB2, ATP2C2-AS1, FER1L6, B3GNT6, MUC2, ARHGAP27, TSPAN1, CEACAM7,
CGN, CHST5, OTOP2, TRPM4, NHERF4, DOP1B, GUCA2B, TMEM253, ARRDC1, PTPRF, SLC22A23, TP53I3, EPN3, TMEM238, ADTRP, TMEM141, PEX26, HOXB9, ABO, SLC26A3, CMAS, LINC02441, DLG3, SCIN, SCNN1B
